Organism: Homo sapiens
Source: TISSUES (Jensen lab), knowledge channel; confidence from 1 to 5
Aspect: BrendaTissueOBO

Genes annotated directly: confidence 4, UniProtKB-RC (12):
- AMBN (ameloblastin)
- CEMP1 (cementum protein 1)
- DMP1 (dentin matrix acidic phosphoprotein 1)
- DSPP (dentin sialophosphoprotein)
- FNDC3A (fibronectin type III domain containing 3A)
- GATB (glutamyl-tRNA amidotransferase subunit B)
- MMP20 (matrix metallopeptidase 20)
- MSX2 (msh homeobox 2)
- NIP7 (nucleolar pre-rRNA processing protein NIP7)
- NUDC (nuclear distribution C, dynein complex regulator)
- POSTN (periostin)
- TMTC3 (transmembrane O-mannosyltransferase targeting cadherins 3)

Term: tooth
1: One of the hard bony appendages that are borne on the jaws or in many of the lower vertebrates on other bones in the walls of the mouth or pharynx and serve especially for the prehension and mastication of food and as weapons of offense and defense. 2: Any of various usually hard and sharp processes especially about the mouth of an invertebrate.
Identifier: BTO:0000397
Parent terms: part of mouth
Child terms with annotated genes: dental pulp (3); periodontium (4); molaris (2)
